Organism: Escherichia coli K-12 MG1655
Source: iModulonDB, dataset precise815
Method: independent component analysis of an RNA expression compendium
Expression variance explained: 0.14%

Member genes:
- galM (b0756): galactose-1-epimerase [Carbohydrate transport and metabolism]
- galK (b0757): galactokinase [Nucleotide transport and metabolism]
- galT (b0758): galactose-1-phosphate uridylyltransferase [Energy production and conversion]
- galE (b0759): UDP-glucose 4-epimerase [Cell wall/membrane/envelope biogenesis]
- mglC (b2148): D-galactose/methyl-galactoside ABC transporter membrane subunit [Carbohydrate transport and metabolism]
- galP (b2943): galactose:H(+) symporter [Amino acid transport and metabolism]

iModulon: GalRS iModulon
Regulator: GalR and GalS and Crp
Category: Carbon Metabolism
Overlap with the known regulon: precision 100%, recall 67%
